Organism: Rattus norvegicus
Source: miEAA, KEGG mature

microRNAs (20):
rno-miR-132-3p, rno-miR-350, rno-miR-29a-3p, rno-miR-203a-3p, rno-miR-24-3p, rno-miR-125a-5p, rno-miR-338-3p, rno-miR-664-3p, rno-miR-29b-3p, rno-miR-30c-1-3p, rno-let-7a-5p, rno-miR-9a-5p, rno-miR-21-5p, rno-miR-30e-5p, rno-miR-181a-5p, rno-miR-384-5p, rno-miR-290, rno-miR-19b-3p, rno-miR-146a-5p, rno-miR-150-5p

microRNA set: Relaxin signaling pathway
